TPRX1 (tetrapeptide repeat homeobox 1)
Homo sapiens, ChEA3 tissue library, lymphatic

Content: genes co-expressed with the factor in samples of this tissue

Co-expressed genes (300):
GOLGA6L2, RP11-536C10.11, KRTAP10-12, PEBP1P3, CT476828.20, USP17L2, CT476828.21, CT476828.5, DUX4L33, AC139712.2, RP11-432M8.5, NANOS2, RP4-633I8.3, AL136097.1, RP11-12A2.1, SPINK9, RP11-404K5.2, RP11-989E6.11, RP11-287J9.1, SALL4P2, CYP2F1, RP11-814E24.1, MARK2P6, MROH9, RP3-365I19.2,
RSRC2, MAB21L3, IGKV2D-26, TDRD15, RP11-798K23.3, RPL41P1, RP1-272E8.2, TTI2, MTND2P15, RP11-79J24.1, RP11-326I11.1, SLC29A4P2, CTB-179I1.1, SLC22A6, USP16, NUTF2P8, MEIKIN, TNRC18P2, RP11-384B12.3, ANKRD36BP2, RP11-447G11.1, NOS1, RP13-150K15.1, PRKACG, TRIM75,
RP11-52B19.1, PPP1R26P5, PROP1, MORF4L1P5, DUX4L19, MROH7, ZCCHC12, U82671.8, RP11-529A4.12, TRIM60P17, IRGC, RP11-6B19.3, HMGN1P8, REXO1L1P, IGKV2-26, AC006042.8, CDC27P1, USP17L13, MTND2P6, LA16C-60G3.7, CCDC144CP, RP11-690D19.1, POU3F4, RP11-400K9.2, VWC2L,
PDE7A, SBK2, CNTRL, SHISA9, OR6U2P, AL109927.1, DDX50P1, CCDC66, USP17L9P, CCDC144BP, PCDHGA8, DUX4L17, OR2H5P, MRPL2P1, HTR1A, AC008850.3, RPS7P15, AC009541.1, MTCO1P23, SNRPCP17, RP11-482L11.1, HMGB1P21, PCSK5, ALG3P1, USP17L22,
LDHAP2, MOG, ARF4P4, ZNF727, RADX, L2HGDH, OFD1, OR10K2, RP13-926M18.1, RP5-1092L12.2, DEFB118, PRAMEF6, NPY, RP11-62E14.2, COMMD6, TEKTL1, RP1-281H8.3, HYPK, UBE2B, AC009299.4, MICOS10-NBL1, RP11-63K6.5, RBM11, ELOC, RP11-54D18.2,
RP11-366M4.6, SMC6, RP11-220H4.2, AC005363.9, AC116050.1, SAG, CCNH, SPEM2, RP11-467L13.4, MPV17L, WBP11P1, HSPE1P14, ZNRF4, RPS27A, TPRX2, RP11-315D16.2, IFNL2, FAM47A, TRIM73, BIRC8, RP11-332P22.2, RP11-422P24.9, KRTAP10-4, WDR33, PCDHGA6,
RP11-24M17.5, CCDC144A, RAD23BP1, RP11-402K9.1, CATSPERD, RP11-351O1.3, IL2, PPIL3, FAM231A, OR52A1, HMGB3P11, RP3-340H11.2, TRIM60, USP17L23, KRTAP16-1, MGAT4C, RP11-20B24.3, FAM166AP5, SPATA31C1, ADAM30, ENSAP1, ZNHIT3, KRTAP4-11, COPS5P1, HNRNPA1P40,
GABRA3, CCDC122, AC004813.1, RP11-61F5.1, C10orf71, MPIG6B, RP11-321E2.2, TSLIG3C, MTATP6P19, IGHVII-30-43, RP11-74K11.1, TRMT10B, C8orf89, RP5-836E8.1, DRD5P2, ELF1, RP4-597J3.1, TTC19, RPS23P7, CTC-559E9.2, PRSS59P, RP11-214O14.1, HNRNPKP3, HMGB3P31, KRT17P3,
H3-5, EPGN, RP11-454P7.1, H2AC25, RP11-256K9.1, RP11-343B5.1, RP11-543E8.2, AP000619.6, MDM4, CACNG2, H2AC18, RP3-521E19.3, CHMP4BP1, HERC2P8, RPS4XP20, KRTAP10-13P, RP4-570O12.2, PABPC3, GLYATL1B, TRAJ51, RP11-359H3.1, MSI2, RP3-510O8.3, RIPPLY3, CNOT2,
RP11-449H3.2, RP3-417G15.1, RPLP1P11, RPSAP28, AC092569.2, RP3-476K8.4, RP11-102M11.1, RPS15AP25, RP11-666O2.5, NLRP4, ZNF90, RP1-144F13.4, RPS8P6, ACTBL2, AC004019.10, RPL21P106, PIN4P1, POTEH, TRA2B, RPL10P1, ABCF2P2, OCM2, RPL10, RP11-864N7.2, HAP1,
RPL5P21, PPIAL4G, CENPUP2, RP11-635O16.1, RP11-485B17.10, ANKRD55, CHD1, RP11-805L22.1, YBX1P3, HSP90AB6P, WDPCP, FSCN3, COX5BP1, P2RX5-TAX1BP3, MRPL49P2, RP5-965K10.3, AC010086.1, RP11-344H11.5, RPS23P6, HERC2P5, RP11-389O22.4, RP11-444B24.2, RP11-229A12.2, EDAR, RP3-406A7.3,
SEPTIN7P7, IGHVIII-38-1, ITGB3BP, CHCHD3P1, NPHP3, MT1B, CTB-159G17.3, TTC9B, PTP4A1P3, UBE2D3P1, NMNAT1P1, KRT27, RPS27, DEGS2, CTD-2179L22.1, GOLGA6L22, RP1-146I3.1, RP11-758G22.1, CTC-661I16.2, RP11-270M14.1, RP11-451M19.2, CDH8, RPL17P3, RPAIN, KRT8P38
